# GO0035326 enhancer binding

Organism: Mus musculus
Source: miEAA, miRWalk GO mature

microRNAs (9):
- mmu-miR-124-3p
- mmu-miR-140-5p
- mmu-miR-145a-5p
- mmu-miR-19b-3p
- mmu-miR-24-3p
- mmu-miR-26b-5p
- mmu-miR-301b-3p
- mmu-miR-34a-5p
- mmu-miR-93-5p
